# placenta

Organism: Homo sapiens
Source: Enrichr library Tissue Protein Expression from Human Proteome Map
Set type: proteins with high abundance in a cell line or tissue by mass spectrometry
Resource: http://www.humanproteomemap.org/index.php

Genes (301):
ABCA12, ABCA7, ABCA8, ABCA9, ABCB11, ABHD5, ACAD11, ACOT6, ADGB, ADIRF, ADNP2, AEN, AFF2, AGR3, AGRN, AJM1, AKIP1, AMOTL2, ANGPT4, ANGPTL1, ANGPTL6, ANKRD23, AQP11, ARC, ARHGAP23,
ARHGEF38, ARIH2OS, BAIAP2, BFSP2, BHLHE41, BLZF1, BMP1, BRSK2, CASQ2, CAV2, CAVIN4, CCDC71, CD209, CD34, CDC7, CHSY1, CHSY3, CLDN1, CNKSR2, COL23A1, COL5A3, COLGALT2, COPZ2, COX18, CPEB2,
CPEB4, CRH, CRIM1, CRISPLD2, CRYBB1, CSTPP1, CTHRC1, CYP26A1, CYP26B1, CYP26C1, DCLK3, DCUN1D3, DEPP1, DIP2C, DLK1, DNAAF1, DNAI4, DNAJB9, DNAJC25, DSG3, DSTYK, DTHD1, DUSP28, DYNC2I1, E2F7,
EGFL7, EGFLAM, EGLN2, EPB41L4B, EPB41L5, ERBB2, ERBB4, ERVFRD-1, EVA1A, EVA1B, FAM167A, FBLIM1, FBXO25, FBXW10, FBXW10B, FLVCR2, FOLR1, GDPD5, GIPC2, GJA1, GJA8, GORAB, GPC1, GRIN2B, GULP1,
HAO2, HBQ1, HORMAD1, HS6ST3, HSD3B7, HSPA12A, HSPB8, HTRA4, IFNAR1, IGLL1, IGSF9B, ITGA3, JPH1, KASH5, KCTD2, KDELR3, KIAA1217, KLHL15, KRABD3, LDB3, LGR6, LHB, LIN52, LIPT2, LOC100289290,
LOC100294033, LOC100653084, LPIN2, LRCH2, LYRM2, MACF1, MAGEA1, MAGEA10, MAGEA11, MAGEA12, MAGEA2, MAGEA2B, MAGEA3, MAGEA4, MAGEA6, MAGEA8, MAGEB17, MAGEB6, MAGEC1, MAGEC2, MAGEC3, MAGEL2, MAN1C1, MAP1LC3A, MAP7,
MATN2, MB, MECOM, MEGF11, MGP, MROH6, MROH9, MTHFSD, MUC5AC, MYL11, MYO16, MYT1L, NAV2, NBPF4, NBPF6, NECTIN4, NEK11, NFE2L1, NHERF2, NHSL1, NKIRAS2, NOS2, NOTUM, NPAS2, NQO1,
NRP1, NT5DC3, NUDT8, NXN, OCLN, OFCC1, OGFOD3, OR1L1, OR4N4, PALS1, PARP6, PCDHA5, PCDHA6, PCDHGA2, PDE1B, PDLIM3, PDPN, PDZD11, PERP, PGAP6, PHYHIP, PI4K2B, PIWIL1, PIWIL2, PJA1,
PLA2G4B, PLAC9, PLCXD2, PNPLA4, PNPLA7, PODN, POLQ, PPP1R13L, PPP1R14C, PRSS16, PTAR1, PTGES, RAPSN, RASIP1, RBBP8, RBFOX2, RBM43, RBMS2, REEP6, RNLS, RSPO4, RTL8C, S100A16, S1PR2, SAC3D1,
SAMD4B, SANBR, SDC2, SEMA3D, SEMA4C, SEMA6A, SH3TC2, SLC16A2, SLC25A26, SLC31A1, SLC33A2, SLC49A4, SLC5A2, SLC5A6, SLC9B1, SLCO1B3, SLIT1, SLITRK2, SMIM13, SMPDL3A, SNAPC5, SNX25, SOX6, SPON1, SPP1,
SRR, ST3GAL1, STX1B, STXBP6, SYNC, SYNPO2, TAC3, TACSTD2, TAT, TEAD1, TEAD3, TEAD4, TESK1, TFR2, TGFBR3L, THBD, TLL1, TLL2, TMEM161A, TMEM170B, TMEM88, TNNI1, TNS2, TPBG, TRABD2A,
TRAM2, TREML2, TRIB3, TRIM16, TRIM46, TRIP6, TSPAN13, TTC21B, UBE3B, UBTFL1, UGT3A1, UNC13A, URGCP, USP12, USP43, VSNL1, VWA1, WIPF2, XAGE2, XIRP1, YAP1, ZCCHC2, ZFHX2, ZFHX3, ZMYM1,
ZSWIM9
